# hsa-miR-4727-5p

Organism: Homo sapiens
Source: Harmonizome dataset TargetScan Predicted Conserved microRNA Targets
Set type: microRNA
Association: target gene-microRNA associations predicted using conserved miRNA seed sequences
Measurement: association by computational motif search

Genes (363):
HACE1 COPS2 UBE2Z SETX TMEM178B GGACT PAK5 AGFG1 CSTF3 SLC16A12 EML4 CDC26 TUBGCP5 PTAR1 KDSR SENP2 PLPPR5 GARIN2 KLHL9 FRMD7 ARHGAP42 PIAS1 ODC1 BANF1 CLIC4
CRHBP ZNF169 YTHDF1 CLCN5 HNRNPA2B1 KCNS1 GPRASP1 DGCR2 TASOR NIPBL ZNF25 LENG9 FERRY3 NOTCH1 SYNPR SLC48A1 SHOC2 UBXN7 NQO1 CHSY1 MYH14 WDR48 C3orf62 VAPA NAA15
KIAA0408 TMEM158 RALB CAPRIN1 BDNF ZBTB44 FUT4 NUP98 OTX2 ADGRL3 MYCT1 TERF2IP ZC3H14 TENM1 SRSF12 VPS16 RNF144B TMEM145 BPTF CHMP4B SMAP2 SEMA6A KLHL24 JPH3 CFAP418
LRRFIP1 LMOD3 ELP3 ATP11C RCAN1 CYP27B1 MAP3K2 ZNF382 SLC6A6 FLNB SDC4 PROK2 KCNIP3 ZNF428 HTT SLC26A9 ZNF81 SLC9A1 LRRC8B TMEM43 NEBL ORMDL1 PGBD5 IL2RA PRR29
DUSP2 HRNR HDAC2 CFAP44 BCL6 PRP4K ZMPSTE24 ZFP91 SLC7A14 GABRA1 REEP5 CDX2 OPCML MAF CCBE1 GRM5 RASD2 TPRG1 NLGN1 MTX3 GRIA4 PDAP1 HMG20A IGF1 TCF4
SFRP1 NFKBIZ COPS7B SAMD12 OSER1 KCTD16 DCAF1 PANK1 CCDC6 GJC1 PXDN PAK2 SART3 SRD5A3 ARCN1 CNBP WIPI2 ANO8 HOOK3 DERL1 ID2 MLLT6 CCDC125 VCPIP1 BAZ1B
CIPC KIF5C PPP4R1 ALDH1A3 SUV39H1 MICOS10-NBL1 NBL1 HYOU1 VANGL1 STX6 NRG4 FXR1 RIMKLA BNC2 VASH1 LEMD3 HNRNPA0 C2CD4A NFAM1 RNF169 TMF1 IREB2 AMOT SH2B3 ABHD2
TNS2 PPM1H C9orf72 ATRX MTURN SLC2A13 BAG4 FUT9 FGD4 PARD6G EPB41L3 ZKSCAN8 RIMBP2 CARNS1 TAF1 MAGEA5P LOC100533997 LRRN1 CLINT1 TP53RK ZFAND5 ADAMTS5 HK2 TIA1 HDX
HAS3 QTMAN UBE2W CALD1 IAPP USP20 ZBTB38 UNC80 CAND1 NKAIN2 SMG5 IMPACT SMARCAD1 ARHGAP30 KCNQ3 SPART HELZ YTHDC1 ERBIN ZNF76 ZFHX3 NEDD4L MSL1 CLDN2 CSNK1G1
SF3B3 LDB3 SIX4 MTCP1 PSME3IP1 MTPN SMARCC1 PTK7 FBXW2 MSRB3 BACE1 SRRM4 LHX6 MRPL30 MTHFS MAVS ST20-MTHFS CNNM1 LGALS8 RBM15B IPO9 SPRYD7 KIF3B IER5L TRIM33
SLC5A3 OTULIN XPO6 LINC02914 PLEC GPAT3 CTDSPL2 ATP1B4 RAB15 GNAL FAM131A TPBGL CACNA1I OTP SENP5 JPT2 ACAP2 FAM199X NFAT5 EIF1AX BMP7 ATP9A CNTNAP1 EIF6 KPNA1
RIMS4 BCL6B TGOLN2 ATG12 CAMK2N2 NKAPD1 SPRY4 MLEC SZRD1 AKT2 MEIS1 PLPP3 CDC50A FAM76A MATN1 UBFD1 IL22RA1 MCTS1 TNPO3 PARP16 RBMS3 C1orf21 SLC30A7 OTUD3 ZNRF1
BAG1 LIF IGF2BP1 ODR4 FKTN BACH2 LRATD1 PLXNA4 RPRD1B SNX30 PHC3 PKNOX2 N4BP3 TAF5L SECISBP2L SETBP1 DDHD1 RSPO1 ZFP3 REPS2 GXYLT1 MTCL3 FAM13A RUNX3 KLHDC10
PHACTR4 POM121 POM121C UBE2G1 TSC1 TMOD2 MID2 USP13 SLC24A4 SERINC5 PLA2G12A MBP MBNL1 CLYBL BCL2L2 LPP GREM2 PPARGC1A IRGQ DCAF10 NOL4L ST8SIA1 TMEM185B MTMR9 TLCD2
CLMN CREBZF RNF41 PALM2AKAP2 FBXL18 NPTXR ANKRD52 ARHGAP31 WDTC1 NXF1 SH3TC2 CACNA1E MEF2C

Link: http://www.targetscan.org/cgi-bin/targetscan/vert_70/targetscan.cgi?mirg=hsa-miR-4727-5p
